# PD217550

Organism: Homo sapiens
Source: Probes & Drugs

Targets (5):
- CYP1A2 (cytochrome P450 family 1 subfamily A member 2): biochemical pActivity 5.62
- CYP2C19 (cytochrome P450 family 2 subfamily C member 19): biochemical pActivity 5.92
- CYP2C9 (cytochrome P450 family 2 subfamily C member 9): biochemical pActivity 4.75
- CYP2D6 (cytochrome P450 family 2 subfamily D member 6 (gene/pseudogene)): biochemical pActivity 5.0
- CYP3A4 (cytochrome P450 family 3 subfamily A member 4): biochemical pActivity 4.99
